Organism: Mus musculus
Source: Enrichr library Allen Brain Atlas
Set type: genes expressed above or below the brain average in a brain structure
Resource: http://www.brain-map.org/

Up-regulated or higher (301):
Tln2, Prr11, Secisbp2l, Zmat4, Pcp4, Slitrk6, Cacng5, Arid5b, Esyt2, Gtf2ird1, Sntb1, Zfhx3, Irag1, Tspan14, Tox3, Galnt17, Tmem150a, Prkcd, Pakap, Shc3, Tlk2, Ctrc, F2r, Adra2b, Myo3b,
Or4c3, Igfbp5, Ppard, Shc1, Snx31, Zfp804a, C11ORF88, Grk5, Spock3, Nin, Bok, Rreb1, Tektl1, Rims3, Srgap1, Lrp10, Stxbp4, Cit, Elf1, Xrra1, Kitl, Dus4l, Fem1c, Gpr153, Tanc1,
C7ORF62, Gask1a, Dhx35, Syt9, Agfg1, Trpc3, Rhobtb3, Cnksr3, Tlcd4, Inpp5a, Maob, Tbck, Otx2, Ero1b, Snx29, Samd5, Sdk2, Ddah1, Gnb3, Sema4g, Camk2d, Smad2, C2ORF88, Oxsr1, Cdkl1,
AIM1, Id4, Septin10, Olr1, Ctnnb1, Sub1, Rab4a, Tecta, Stard6, Plekha7, Pou5f2, Adamts15, Cxcl5, Trpm6, Ddhd1, Crb1, Chst11, Ctnnbip1, Shisa9, Hrh3, C1ORF95, Ptpn3, Adarb2, Pcdha5, Col12a1,
Nt5dc3, Fryl, Myo1b, Ripk4, Acsl3, Epha1, Gkn2, St3gal4, Atp11c, Creg1, Col25a1, Cacnb2, Cwh43, Chrna4, Ctnnd1, Plekhg1, Taf1, Entrep1, Afap1, B4galt5, Gabbr2, Ly6g6c, SLC35E2B, Gsto2, Prox1,
Amotl1, Gpr12, Grm4, Vangl1, Mif4gd, Irf8, Adarb1, Chst8, Rora, Eml1, Klk10, Shisal1, L1cam, Nrip3, Zfp423, Ptpn14, Flnb, Lrtm2, Kcnj9, Sh3d19, Pmvk, Adgrf1, Oprm1, Rbfox1, Endou,
Ramp3, Plcb4, Gpr151, Anapc7, Ybey, Ogg1, Gabra4, Avpi1, Ankrd34c, Meox2, Cntn4, Atp10a, Fah, Rims2, Cacna1c, Phlpp1, Abhd12b, Pcdhgc3, Zfp579, Cenpi, Lrrtm1, Slc23a2, Phka2, Gdf11, Paqr8,
Nherf1, Pamr1, Phactr4, Fgf7, Ttc19, Tox, Zap70, Adgra1, Nfatc1, Trpm2, Prkch, Far2, Amt, Lsm6, Col2a1, Kcnc2, Slc7a13, Rab3c, Chst10, Zbp1, Galk2, Or14j1, Hip1r, Mcub, Pstpip1,
LOC102288414, Zdhhc22, Socs6, Gpr4, Gbx2, Ptpn4, Atp11a, Ccdc28a, Gss, Hmmr, Inpp4b, Rcsd1, Kcnj12, Rab37, Tlr9, Map3k8, Scai, Osbpl3, C9ORF142, Tgds, Ntng1, Xkr9, Fam20c, Pappa2, Pkmyt1,
Ccdc136, Rbms1, Xylt2, Elmo1, Kcnip4, Asf1a, Kcna4, Pde7b, Prc1, Pdp1, Tafa4, Mospd2, Osbpl5, Thsd7b, Ifnb1, Wnk2, Vav3, Gabrd, Apbb2, Grm1, Marco, Stx5a, Tiam1, Slc29a1, Ndc80,
St6galnac3, LHFP, Nkd1, Gjc1, Ppp4r4, Gpat2, Rad50, Rasl11a, Hook1, Necab1, Nanos3, Lypd6, Tcf7l2, Il15ra, Scarf1, Gbx1, Iyd, Zfp428, Atf4, Timp3, Gdpd5, C17ORF74, Ppp2r5d, Eml3, Adamts19,
Sptlc2, Dixdc1, Ets1, Epha8, Cacna1g, Lef1, Tmem163, Fhdc1, Rgs16, Hjv, Mrps28, Tnnt1, Clmn, Akr1e1, Iah1, Ccdc134, Tekt5, Axin2, Fabp1, Rnf220, Arl3, Grid2ip, Bmal1, Hes3, Prkg2,
Gpc1

Down-regulated or lower (300):
Psenen, Elf2, Dcbld1, Cavin2, Ints7, Tmem125, Neto1, Retn, Cmbl, Mfsd2b, Wdr18, Rbl1, Pkig, Serpini1, S1pr1, Tnfrsf12a, Hpcal1, Pdia3, Mapre1, Chst15, Zfp202, Mbnl3, Radil, Lifr, Zdhhc13,
Sorcs1, Ccdc39, Fundc1, Fuz, Slc19a2, Agtr1a, Vamp4, Washc1, Gtf2h2, Slc16a11, Slc5a11, Vangl2, Ctss, Dctd, Dcaf17, Arhgap22, Erap1, GZMH, Ano9, Bub1, Tmprss6, Inhbc, Cbx3, ZNF420, Gng11,
Art4, Soat2, Cckar, Pif1, Hepacam, Itfg1, Phldb1, Phactr1, Penk, Aff4, Xk, Scg3, Best2, Pfkfb4, Fstl5, Negr1, Tulp4, Clip4, Adra1a, Rgs10, Kcnc4, Gad2, Cdkn2c, Usp25, Erbb2,
Cpa1, Gmds, Dnajb12, Olfml2b, Stk40, Reln, P2ry12, Rabl3, Cyp39a1, Ttll12, Pde11a, Atp2b4, Nptx1, Kcnip1, Fbn1, Gna15, Meis2, Asphd2, B4galt6, Nfxl1, Lxn, Col6a1, Kcnk13, Atp6v0a4, Cdh23,
Grpr, Sst, Pfkfb3, Slc27a2, Rerg, Klhl8, Dpf2, Kifc1, Slc22a13, Melk, Srgap3, Sema5b, Etv3, Gstm4, Gmppa, Pxn, Trerf1, Brd8, Samd4, Tmeff1, Gpr85, SERPINA3, Snrnp27, Erlin2, Cdkn2b,
Lca5l, Igf2bp3, Tpp1, Panx3, Vgll4, Lman1, Prelid3a, Septin14, Gad1, Htra1, Rps19, Cyp20a1, Msrb2, Ipmk, Galk1, Cabp7, Rbbp8, Slc16a14, Tnpo1, Rnf213, Slc26a6, Lsm2, Crhr1, Lrrc8e, Pdzk1ip1,
Ssr1, Tmem100, Rps20, Otud6b, Parm1, Tfap2a, Cblc, Prss12, Ap1g2, N4bp2l1, Npffr2, Zdhhc20, Spns2, Adgrl2, Rcan1, Muc6, Pkia, Erbb4, Krt7, Rbmx2, Mcrip2, Zbtb39, Ubash3b, Itpkc, Cacna1h,
Adcy3, Nrap, Rapgef4, Kcnv2, Plaat3, Pla2g10, Ddah2, Lcmt1, Scamp3, Slc5a3, Mthfd2, Ids, Elmod1, Det1, Lmo2, Fhl5, Hpca, Rps12, Fam76b, Duoxa1, Fosl2, Sfrp1, Mex3a, Sgcd, Slc6a1,
Pipox, Dner, Golga7b, Leprot, Oxa1l, Hspa14, Afdn, C12ORF43, Adra2a, Socs5, Sf3b4, Tmem218, Ppip5k2, Entpd6, Cdk2ap1, Ubxn8, Efhd1, Cmtm3, Clu, Rnf128, Slc10a6, Gmfb, Glis2, KRTAP13-2, Inpp5f,
Adam33, P2ry1, Bid, Pax9, Slc35b2, Tle3, Izumo1r, Pnoc, Sgpp1, KIAA0895, Sinhcaf, Tmt1b, Dhrs7, Ryr2, Pan3, Slc22a5, Nat2, Igsf3, Gse1, Zfp24, Dpysl4, Ssbp2, Taf4b, Atp13a3, Cygb,
Dhcr7, C17ORF62, Pcsk1, Taf5, Rasgef1c, Ncr1, Ido1, Mtfr1, Nsmce1, Dlg2, Ugp2, Slc9a6, Sla, Rrp36, Golt1a, Slc16a4, Rax, Ecel1, Hcrtr1, Mlc1, Gpt, Unc5a, Gpr37, Bach1, Alcam,
Hdac7, Arhgef12, Trappc2l, Aplnr, Mageh1, Cnr1, Tmprss11d, Ngef, Ccl2, Poc5, Numa1, Prkacb, Rtl5, Ppp1r7, Slc32a1, Zg16, Sema3a, Dppa5a, Gjd2, Dkkl1, Nutf2, Slc26a8, Arnt2, Shroom2, Gnaz

Set: mediodorsal nucleus
